Gene list: Congenital hypoplasia of kidney
Species: Homo sapiens
Database: Enrichr library DisGeNET
Set type: genes associated with a disease
Resource: https://www.disgenet.org

Genes (55):
ARID1B, ARL6, ARVCF, ATRX, BCOR, CEP120, CEP55, COMT, DCHS1, DHCR7, DYNC2H1, DYNC2I1, DYNC2I2, ELN, FAT4, FRAS1, FREM2, GLI3, GP1BB, GRIP1, HIRA, HSPA9, IFT80, JAG1, JMJD1C,
KIF14, LRP4, MBTPS2, MLXIPL, MUC1, NAA10, NFIA, NOTCH2, PAX2, PDE6D, PIEZO2, PTEN, PUF60, REN, RMND1, RNU4ATAC, ROBO2, RREB1, SALL4, SEC24C, SOX8, SOX9, STRA6, TBX1, TBX18,
TXNL4A, UFD1, WDR19, WDR35, XRCC4
